# cutaneous porphyria

Organism: Saccharomyces cerevisiae S288C
Source: Alliance of Genome Resources disease annotations
Evidence codes: IEA electronic annotation

An autosomal recessive porphyria that is due to a deficiency of UROPORPHYRINOGEN III SYNTHASE in the BONE MARROW; also known as congenital erythropoietic porphyria. This disease is characterized by SPLENOMEGALY; ANEMIA; photosensitivity; cutaneous lesions; accumulation of hydroxymethylbilane; and increased excretion of UROPORPHYRINS and COPROPORPHYRINS.

Associated genes (3):
- HEM4 (uroporphyrinogen-III synthase HEM4): implicated via orthology, IEA based on UROS (Hsa), Uros (Rno); IEA based on UROS (Hsa), Uros (Mmu)
- HEM1 (5-aminolevulinate synthase): implicated via orthology, IEA based on ALAS2 (Hsa)
- HEM15 (ferrochelatase HEM15): implicated via orthology, IEA based on FECH (Hsa)

Identifier: DOID:13271
Synonyms: CEP; congenital erythropoietic porphyria; deficiency of uroporphyrinogen III synthase; Erythropoietic Porphyrias; Gunther's Disease; Gunther Disease
Parent terms: is a porphyria; is a Genetic Skin Diseases
